GO term: initiation of neural tube closure
Species: Mus musculus
Database: Gene Ontology annotations
Description: The process in which closure points are established at multiple points and along the neural rostrocaudal axis.
Identifier: GO:0021993
Parent terms: is a morphogenesis of an epithelium; is a embryonic morphogenesis; part of neural tube closure
Aspect: biological process
Evidence codes: IMP mutant phenotype

Genes annotated directly (1):
- Kdm2b (lysine (K)-specific demethylase 2B): involved in, IMP PMID:21220025
